Organism: Mus musculus
Source: Gene Ontology annotations
Aspect: molecular function
Evidence codes: IDA direct assay

Genes annotated directly (1):
- Pstk: enables, IDA PMID:15317934

GO term: seryl-selenocysteinyl-tRNA kinase activity
Catalysis of the reaction: Ser-tRNA(Sec) + ATP = Sep-tRNA(Sec) + ADP.
Identifier: GO:0098620
Parent terms: is a phosphotransferase activity, alcohol group as acceptor; is a catalytic activity, acting on a tRNA
